# negative regulation of blood vessel remodeling

Organism: Rattus norvegicus
Source: Gene Ontology annotations
Aspect: biological process
Evidence codes: ISO sequence orthology

Any process that decreases the rate, frequency or extent of blood vessel remodeling, the reorganization or renovation of existing blood vessels.

Genes annotated directly (3):
- Bcr (BCR activator of RhoGEF and GTPase): involved in, ISO
- Cst3 (cystatin C): involved in, ISO
- Abr (ABR activator of RhoGEF and GTPase): involved in, ISO

Identifier: GO:0060313
Synonyms: down-regulation of blood vessel remodeling; negative regulation of blood vessel remodelling
Parent terms: is a negative regulation of tissue remodeling; is a negative regulation of developmental process; is a regulation of blood vessel remodeling
Regulates: negatively regulates blood vessel remodeling
